midbody
Caenorhabditis elegans, Gene Ontology annotations

A thin cytoplasmic bridge formed between daughter cells at the end of cytokinesis. The midbody forms where the contractile ring constricts, and may persist for some time before finally breaking to complete cytokinesis.

Identifier: GO:0030496
Parent terms: is a cellular anatomical structure
Child terms with annotated genes: Flemming body (1)
Aspect: cellular component
Evidence codes: EXP inferred from experiment; IBA biological aspect of ancestor; IDA direct assay; IEA electronic annotation; IGI genetic interaction; ISS sequence or structural similarity

Genes annotated directly (18):
- unc-59 (Septin): located in, IDA PMID:11034910
- zen-4 (Kinesin-like protein): located in, IDA PMID:12213836
- lem-3 (Ankyrin repeat and LEM domain-containing protein 1 homolog): located in, IDA PMID:29463814; IEA
- osgn-1 (FAD/NAD(P)-binding domain-containing protein;Oxidative stress induced growth inhibitor homolog osgn-1;Pyr_redox_2 domain-containing protein): located in, IGI with UniProtKB:Q9UJX0 PMID:38442170; ISS; IEA
- dyn-1 (Dynamin): located in, IDA PMID:12498685
- ani-1 (Anillin-like protein 1): located in, IDA PMID:25843030; IEA
- cdc-14 (Tyrosine-protein phosphatase cdc-14): is active in, IDA (existence starts and ends during mitotic telophase) PMID:12213836 | located in, IDA PMID:15247923; IEA
- rfip-1 (FIP-RBD domain-containing protein): is active in, IBA | located in, IEA
- air-1 (Aurora kinase): located in, IEA
- air-2 (Aurora/IPL1-related protein kinase 2): located in, EXP PMID:23684975; EXP PMID:9852156; IEA
- sep-1 (Separin homolog sep-1): located in, IDA PMID:20116245; IEA
- bir-1 (Chromosomal passenger complex protein bir-1): located in, EXP PMID:10983970; IEA
- Y73E7A.1 (Coiled-coil domain-containing protein): located in, IEA
- grp-1 (GTP exchange factor for ARFs 1): located in, IDA PMID:25053664
- toe-2 (Target of ERK kinase mpk-1): located in, EXP PMID:24961802; IEA
- plk-1 (Serine/threonine-protein kinase plk-1): located in, EXP PMID:10660671; EXP PMID:18305005; IEA
- dnc-1 (Dynactin subunit 1;Dynein associated protein domain-containing protein): located in, IDA PMID:9778526
- unc-61 (Septin;Septin-type G domain-containing protein): located in, IDA PMID:11034910

Genes annotated directly: is active in, IBA (4):
jtr-1, zfyv-19, nmad-1, cyk-4

Further genes annotated to more specific terms (1):
cyk-7
